# endonucleolytic cleavage of tricistronic rRNA transcript (SSU-rRNA, 5.8S rRNA, LSU-rRNA)

Organism: Xenopus tropicalis
Source: Gene Ontology annotations
Aspect: biological process
Evidence codes: IBA biological aspect of ancestor; ISS sequence or structural similarity

Endonucleolytic cleavage of a pre-rRNA molecule originally produced as a tricistronic rRNA transcript that contains the Small SubUnit (SSU) rRNA, the 5.8S rRNA, and the Large SubUnit (LSU) rRNA, in that order, from 5' to 3' along the primary transcript. Primary ribosomal RNA transcripts with three genes, in this order, are produced in the nuclei of many eukaryotic species, including S. cerevisiae.

Genes annotated directly (2):
- bms1 (BMS1, ribosome biogenesis factor): involved in, IBA
- sde2 (SDE2 telomere maintenance homolog (S. pombe)): acts upstream of or within, ISS

Further genes annotated to more specific terms (14):
- abt1 (activator of basal transcription 1)
- kri1 (KRI1 homolog)
- LOC100488585 (proteasomal ATPase-associated factor 1)
- LOC101733645 (proteasomal ATPase-associated factor 1-like)
- LOC116406508 (proteasomal ATPase-associated factor 1-like)
- LOC116408633 (proteasomal ATPase-associated factor 1-like)
- LOC116408634 (proteasomal ATPase-associated factor 1-like)
- nol9 (nucleolar protein 9)
- nop9 (NOP9 nucleolar protein)
- rcl1 (RNA terminal phosphate cyclase-like 1)
- rpl37 (ribosomal protein L37)
- rpp40 (ribonuclease P/MRP 40kDa subunit)
- rps21 (ribosomal protein S21)
- tbl3 (transducin (beta)-like 3)

Identifier: GO:0000479
Parent terms: is a rRNA processing
Child terms with annotated genes: endonucleolytic cleavage in ITS1 to separate SSU-rRNA from 5.8S rRNA and LSU-rRNA from tricistronic rRNA transcript (SSU-rRNA, 5.8S rRNA, LSU-rRNA) (6); cleavage in ITS2 between 5.8S rRNA and LSU-rRNA of tricistronic rRNA transcript (SSU-rRNA, 5.8S rRNA, LSU-rRNA) (2); endonucleolytic cleavage to generate mature 3'-end of SSU-rRNA from (SSU-rRNA, 5.8S rRNA, LSU-rRNA) (1); endonucleolytic cleavage to generate mature 5'-end of SSU-rRNA from (SSU-rRNA, 5.8S rRNA, LSU-rRNA) (8); endonucleolytic cleavage in 5'-ETS of tricistronic rRNA transcript (SSU-rRNA, 5.8S rRNA, LSU-rRNA) (9)
